Organism: Sus scrofa
Source: Gene Ontology annotations
Aspect: biological process
Evidence codes: IEA electronic annotation

Genes annotated directly (2):
- AGER (advanced glycosylation end-product specific receptor): involved in, IEA
- APP (amyloid beta precursor protein): involved in, IEA

GO term: regulation of spontaneous synaptic transmission
Any process that modulates the frequency, rate or extent of spontaneous synaptic transmission.
Identifier: GO:0150003
Parent terms: is a modulation of chemical synaptic transmission
Regulates: regulates spontaneous synaptic transmission
